Acid Green 50
Homo sapiens, Probes & Drugs

Targets (13):
- ALDH1A1 (aldehyde dehydrogenase 1 family member A1): biochemical pActivity 5.45
- CYP2C9 (cytochrome P450 family 2 subfamily C member 9): biochemical pActivity 5.6
- CYP2D6 (cytochrome P450 family 2 subfamily D member 6 (gene/pseudogene)): biochemical pActivity 5.5
- CYP3A4 (cytochrome P450 family 3 subfamily A member 4): biochemical pActivity 5.5
- FFP: biochemical pActivity 4.35
- KMT2A (lysine methyltransferase 2A): biochemical pActivity 4.45
- MAPK1 (mitogen-activated protein kinase 1): biochemical pActivity 5.5
- MAPT (microtubule associated protein tau): biochemical pActivity 4.2
- MEN1 (menin 1): biochemical pActivity 4.5
- RORC (RAR related orphan receptor C): biochemical pActivity 5.05
- TDP1 (tyrosyl-DNA phosphodiesterase 1): biochemical pActivity 4.85
- THRB (thyroid hormone receptor beta): biochemical pActivity 4.35
- TP53 (tumor protein p53): biochemical pActivity 5.8
